GO0009116 nucleoside metabolic process
Homo sapiens, miEAA, miRWalk GO mature

microRNAs (19):
hsa-let-7a-5p, hsa-let-7b-5p, hsa-let-7c-5p, hsa-let-7e-5p, hsa-miR-124-3p, hsa-miR-125b-5p, hsa-miR-148b-3p, hsa-miR-15b-5p, hsa-miR-192-5p, hsa-miR-193b-3p, hsa-miR-215-5p, hsa-miR-26b-5p, hsa-miR-335-5p, hsa-miR-376a-5p, hsa-miR-378a-3p, hsa-miR-425-5p, hsa-miR-484, hsa-miR-769-3p, hsa-miR-98-5p
